Compounds and their targets, Probes & Drugs
Organism: Homo sapiens
Each line gives the genes, then the name.

MAOA (biochemical pActivity 5.18); MAOB (biochemical pActivity 6.89) -> PD177783
MAOA (biochemical pActivity 5.2); MAOB (biochemical pActivity 4.0) -> PD242572
MAOA (biochemical pActivity 5.24) -> PD183068
MAOA (biochemical pActivity 5.25) -> PD178791
MAOA (biochemical pActivity 5.25); MAOB (biochemical pActivity 5.85) -> (E)-5-(3-Chlorostyryl)isatin
MAOA (biochemical pActivity 5.28) -> ALEPH (hydrochloride)
MAOA (biochemical pActivity 5.41); MAOB (biochemical pActivity 4.47) -> PD216735
MAOA (biochemical pActivity 5.42); MAOB (biochemical pActivity 5.59) -> (6-Benzyloxy-2-naphthyl)-2-aminopropane
MAOA (biochemical pActivity 5.44); MAOB (biochemical pActivity 5.31) -> PD188662
MAOA (biochemical pActivity 5.44); MAOB (biochemical pActivity 5.44) -> α-Amylase-IN-1
MAOA (biochemical pActivity 5.47); MAOB (biochemical pActivity 6.15) -> PD178936
MAOA (biochemical pActivity 5.49); DYRK1A (biochemical pActivity 7.09) -> AnnH31
MAOA (biochemical pActivity 5.57) -> Tovopyrifolin C
MAOA (biochemical pActivity 5.58); MAOB (biochemical pActivity 5.75) -> PD180400
MAOA (biochemical pActivity 5.6) -> PD183385
MAOA (biochemical pActivity 5.6); MAOB (biochemical pActivity 7.17) -> (+/-)-2-(4'-Butoxyphenyl)thiomorpholine
MAOA (biochemical pActivity 5.62); MAOB (biochemical pActivity 8.83) -> PD181090
MAOA (biochemical pActivity 5.66); MAOB (biochemical pActivity 5.0) -> PD186929
MAOA (biochemical pActivity 5.7); MAOB (biochemical pActivity 6.28); TNKS (biochemical pActivity 6.5) -> PD235610
MAOA (biochemical pActivity 5.72); KDM1A (covalent; biochemical pActivity 6.11); MAOB (biochemical pActivity 6.72) -> PD138887
MAOA (biochemical pActivity 5.75) -> DECURSIN
MAOA (biochemical pActivity 5.77) -> Alternariol monomethyl ether
MAOA (biochemical pActivity 5.8) -> PD186701
MAOA (biochemical pActivity 5.82) -> (6-Butoxy-2-naphthyl)-2-aminopropane
MAOA (biochemical pActivity 5.82); MAOB (biochemical pActivity 7.51) -> PD232618
MAOA (biochemical pActivity 5.85); DRD2 (cellular pActivity 5.2) -> PD217545
MAOA (biochemical pActivity 5.89); KDM1A (covalent; biochemical pActivity 6.66); MAOB (biochemical pActivity 4.9) -> PD138861
MAOA (biochemical pActivity 5.91); MAOB (biochemical pActivity 4.21) -> PD178332
MAOA (biochemical pActivity 5.92); MAOB (biochemical pActivity 7.04) -> PD231453
MAOA (biochemical pActivity 5.96); MAOB (biochemical pActivity 6.57) -> PD217881
MAOA (biochemical pActivity 6.0); MAOB (biochemical pActivity 4.64) -> PD182630
MAOA (biochemical pActivity 6.0); MAOB (biochemical pActivity 8.09) -> MMV665934
MAOA (biochemical pActivity 6.01); NOTUM (biochemical pActivity 5.31) -> PD216931
MAOA (biochemical pActivity 6.08); MAOB (biochemical pActivity 8.95) -> PD230321
MAOA (biochemical pActivity 6.12); MAOB (biochemical pActivity 4.13) -> PD182128
MAOA (biochemical pActivity 6.15); MAOB (biochemical pActivity 4.6) -> PD186865
MAOA (biochemical pActivity 6.16); MAOB (biochemical pActivity 8.97); ACHE (biochemical pActivity 5.52) -> PD227321
MAOA (biochemical pActivity 6.1; cellular pActivity 6.54); MAOB (biochemical pActivity 7.96; cellular pActivity 8.39) -> PF9601N
MAOA (biochemical pActivity 6.22) -> PD187259
MAOA (biochemical pActivity 6.22) -> Thioxanthen-9-one
